Organism: Canis lupus familiaris
Source: Gene Ontology annotations
Aspect: biological process
Evidence codes: IEA electronic annotation

Genes annotated directly: involved in, IEA (7):
ABCA1, ABCA5, APOA1, APOA2, APOA4, APOE, LIPG

GO term: reverse cholesterol transport
The directed movement of peripheral cell cholesterol, cholest-5-en-3-beta-ol, towards the liver for catabolism.
Identifier: GO:0043691
Parent terms: is a cholesterol transport
